Organism: Mus musculus
Source: Rat Genome Database disease ontology annotations
Evidence codes: IEP expression pattern; ISO sequence orthology

Genes annotated directly (3):
- Itpr1 (inositol 1,4,5-trisphosphate receptor 1): disease progression, IEP PMID:16277603
- Smpd1 (sphingomyelin phosphodiesterase 1, acid lysosomal): ISO from CTD; ISO from OMIM; ISO from ClinVar PMID:10464620
- Npc1 (NPC intracellular cholesterol transporter 1): ISO from ClinVar PMID:10480349; ISO from ClinVar PMID:25741868

Disease: Niemann-Pick disease type A
A Niemann-Pick disease characterized by onset in infancy and involvement of neurological tissues that has material basis in an autosomal recessive mutation of the SMPD1 gene on chromosome 11p15.4.
Identifier: DOID:0070111
Synonyms: acid sphingomyelinase deficiency, neurovisceral type; classical Niemann Pick disease; neuronal cholesterol lipidoses; neuronal cholesterol lipidosis; Niemann Pick's disease type A; Niemann Pick disease, acute neuronopathic form
Parent terms: is a Niemann-Pick disease
Child terms with annotated genes: Niemann-Pick Disease, Intermediate, Protracted Neurovisceral (1)
